protein import into nucleus
Candida tropicalis MYA-3404, Gene Ontology annotations

The directed movement of a protein from the cytoplasm to the nucleus.

Identifier: GO:0006606
Synonyms: establishment of protein localization to nucleus; protein import into cell nucleus; protein nucleus import; protein transport from cytoplasm to nucleus
Parent terms: is a intracellular protein transport; is a protein localization to nucleus; is a import into nucleus; is a establishment of protein localization to organelle
Aspect: biological process
Evidence codes: IEA electronic annotation

Genes annotated directly (2):
- CTRG_05237 (karyopherin alpha): acts upstream of or within, IEA
- MLP1 (Mlp1p): acts upstream of or within, IEA
